dibasic protein processing
Homo sapiens, Gene Ontology annotations

Any protein processing achieved by the cleavage of a peptide bond after two basic amino acids within a protein.

Identifier: GO:0090472
Parent terms: is a protein processing
Aspect: biological process
Evidence codes: IMP mutant phenotype

Genes annotated directly (1):
- FURIN (furin, paired basic amino acid cleaving enzyme): involved in, IMP PMID:11799113
